Phosphorylated p68 RNA helicase (pDDX5)
Therapeutic Target Database, clinical trial target

Gene: DDX5
Synonyms: RNA helicase p68 (phosphorylated); Probable ATP-dependent RNA helicase DDX5 (phosphorylated); HLR1 (phosphorylated); HELR (phosphorylated); G17P1 (phosphorylated); DEAD box protein 5 (phosphorylated)
EC number: EC 3.6.4.13
Function: Involved in the alternative regulation of pre-mRNA splicing; its RNA helicase activity is necessary for increasing tau exon 10 inclusion and occurs in a RBM4-dependent manner. Binds to the tau pre-mRNA in the stem-loop region downstream of exon 10. The rate of ATP hydrolysis is highly stimulated by single-stranded RNA. Involved in transcriptional regulation; the function is independent of the RNA helicase activity. Transcriptional coactivator for androgen receptor AR but probably not ESR1. Synergizes with DDX17 and SRA1 RNA to activate MYOD1 transcriptional activity and involved in skeletal muscle differentiation. Transcriptional coactivator for p53/TP53 and involved in p53/TP53 transcriptional response to DNA damage and p53/TP53-dependent apoptosis. Transcriptional coactivator for RUNX2 and involved in regulation of osteoblast differentiation. Acts as transcriptional repressor in a promoter-specific manner; the function probably involves association with histone deacetylases, such as HDAC1. As component of a large PER complex is involved in the inhibition of 3' transcriptional termination of circadian target genes such as PER1 and NR1D1 and the control of the circadian rhythms.

Drugs by highest clinical status
Phase 2: RX-5902 (inhibitor)
